# equilibrioception

Organism: Danio rerio
Source: ZFIN single-gene phenotypes, by affected structure or process
Aspect: biological process

The series of events required for an organism to receive an orientational stimulus, convert it to a molecular signal, and recognize and characterize the signal. Equilibrioception refers to a combination of processes by which an organism can perceive its orientation with respect to gravity. In animals, stimuli come from labyrinth system of the inner ears, monitoring the direction of motion; visual stimuli, with information on orientation and motion; pressure receptors, which tell the organism which body surfaces are in contact with the ground; and proprioceptive cues, which report which parts of the body are in motion.

Genes whose perturbation gives this phenotype (7):
- dscaml1 (DS cell adhesion molecule like 1): (decreased rate) dscaml1<vt1/vt1> (AB/TL) ZDB-PUB-191108-5
- otog (otogelin): (decreased process quality) otog<vo66/vo66> ZDB-PUB-170324-10
- robo3 (roundabout, axon guidance receptor, homolog 3 (Drosophila)): (disrupted) robo3<tx209/tx209>; j1229aGt ZDB-PUB-090616-24; (disrupted) robo3<tw204/tw204> ZDB-PUB-090616-24
- slc17a7a (solute carrier family 17 member 7a): (disrupted) WT + MO1-slc17a7a ZDB-PUB-080309-24
- slc17a8 (solute carrier family 17 member 8): (disrupted) slc17a8<vo1/vo1> ZDB-PUB-080309-24
- tectb (tectorin beta): (disrupted) WT + MO1-tectb ZDB-PUB-110811-36
- tmie (transmembrane inner ear): (delayed) WT + MO1-tmie + MO2-tmie ZDB-PUB-080324-3; (delayed) WT + MO1-tmie ZDB-PUB-080324-3

Further genes annotated to more specific terms (2):
- shox2 (shox homeobox 2)
- synj1 (synaptojanin 1)

Identifier: GO:0050957
Synonyms: sensory perception of orientation with respect to gravity
Parent terms: is a sensory perception; part of neuromuscular process controlling balance
Child terms with annotated genes: detection of mechanical stimulus involved in equilibrioception (1); proprioception involved in equilibrioception (1)
